# poly-beta-1,6-N-acetyl-D-glucosamine transmembrane transporter activity

Organism: Escherichia coli K-12
Source: Gene Ontology annotations
Aspect: molecular function
Evidence codes: IEA electronic annotation

Enables the transfer of poly-beta-1,6-N-acetyl-D-glucosamine from one side of a membrane to the other.

Genes annotated directly (1):
- pgaA (partially deacetylated poly-beta-1,6-N-acetyl-D-glucosamine export outer membrane porin): enables, IEA

Identifier: GO:1901515
Parent terms: is a transmembrane transporter activity
